Cell type: Neural cells, Brain
Species: Mus musculus
Database: singleCellBase
Subtypes: Caudal thalamus neuron I; Caudal thalamus neuron II; Cortext layer5 /layer6 pyramidal; Cortical excitatory ipc; Cortical hem; Cortical interneuron; Cortical retina ganglion cells (rgcs); Motor neuron; Newborn neuron precursors; Rostral pretectal neuronal precursor; Rostral pretectal nuerons; Neurons
Papers: Defining developmental diversification of diencephalon neurons through single cell gene expression profiling | DISC:a highly scalable and accurate inference of gene expression and structure for single-cell transcriptomes using semi-supervised deep learning | Stalled developmental programs at the root of pediatric brain tumors | Proneural factors Ascl1 and Neurog2 contribute to neuronal subtype identities by establishing distinct chromatin landscapes | Conserved properties of dentate gyrus neurogenesis across postnatal development revealed by single-cell RNA sequencing
Tissue: Brain

Markers, PMID 30872278 (3):
- Gbx2 (gastrulation brain homeobox 2)
- Sp9 (trans-acting transcription factor 9)
- Calb1 (calbindin 1)

Markers, PMID 30872278 (3):
- Crabp2 (cellular retinoic acid binding protein II)
- Cd47 (CD47 antigen (Rh-related antigen, integrin-associated signal transducer))
- Syt13 (synaptotagmin XIII)

Markers, PMID 32650816 (2):
Pcp4 Tbr1

Markers, PMID 31768071 (2):
- Eomes (eomesodermin)
- Neurog2 (neurogenin 2)

Markers, PMID 31768071 (3):
Dkk3, Wnt8b, Rspo1

Markers, PMID 31086315 (2):
Tlx3, Arx

Markers, PMID 31768071 (3):
Nes, Pax6, Vim

Markers, PMID 31086315 (2):
- Slc18a3 (solute carrier family 18 (vesicular monoamine), member 3)
- Olig2 (oligodendrocyte transcription factor 2)

Markers, PMID 30872278 (1):
- Gbx2 (gastrulation brain homeobox 2)

Markers, PMID 30872278 (3):
Neurog1, Neurod1, Bhlhe23

Markers, PMID 30872278 (3):
- Bhlhe23 (basic helix-loop-helix family, member e23)
- Islr2 (immunoglobulin superfamily containing leucine-rich repeat 2)
- Ntm (neurotrimin)

Markers, PMID 29335606 (1):
Stmn2

Markers, PMID 29513653 (3):
- Reln (reelin)
- Id2 (inhibitor of DNA binding 2)
- Mpped1 (metallophosphoesterase domain containing 1)

Markers, PMID 29513653 (3):
- Igf1 (insulin-like growth factor 1)
- Synpr (synaptoporin)
- Vip (vasoactive intestinal polypeptide)

Markers, PMID 29513653 (3):
- Tspan7 (tetraspanin 7)
- Sst (somatostatin)
- Satb1 (special AT-rich sequence binding protein 1)

Markers, PMID 29513653 (3):
Erbb4, Mef2c, Plcxd3

Markers, PMID 29513653 (1):
Neurod6

Markers, PMID 31592768 (3):
- N31ra
- Etv1 (ets variant 1)
- Nppb (natriuretic peptide type B)

Markers, PMID 31592768 (2):
- Etv1 (ets variant 1)
- Mrgpra3 (MAS-related GPR, member A3)

Markers, PMID 31592768 (3):
Trpm8, Gpr26, Foxp2

Markers, PMID 31592768 (3):
Trpc3, Mrgprd, Grik1

Markers, PMID 31592768 (3):
Cd34, Exoc1l, Cdh9

Markers, PMID 31592768 (5):
Ntng1, Pcdh7, Piezo2, Rgs6, S100b

Markers, PMID 31592768 (3):
- Ntrk2 (neurotrophic tyrosine kinase, receptor, type 2)
- Scn5a (sodium channel, voltage-gated, type V, alpha)
- Cacna11

Markers, PMID 31592768 (5):
- Calca (calcitonin/calcitonin-related polypeptide, alpha)
- Htr3a (5-hydroxytryptamine (serotonin) receptor 3A)
- Piezo2 (piezo-type mechanosensitive ion channel component 2)
- S100b (S100 protein, beta polypeptide, neural)
- Scn10a (sodium channel, voltage-gated, type X, alpha)

Markers, PMID 31592768 (4):
Trpv1 Calca Trpa1 Tac1

Markers, PMID 30096314 (1):
- Npy (neuropeptide Y)

Markers, PMID 30320766 (1):
- Atoh1 (atonal bHLH transcription factor 1)

Markers, PMID 30624206 (2):
Calbindin-1, Slc12a5

Markers, PMID 30690467 (1):
- NA

Markers, PMID 30690467 (1):
- NA

Markers, PMID 30690467 (1):
- NA

Markers, PMID 30690467 (1):
- NA

Markers, PMID 33053343 (3):
Btg2 Gadd45g St18

Markers, PMID 30728355 (4):
Map2 Scn1a Scn8a Slit2

Markers, PMID 30728355 (4):
Cckar, Kif5c, Th, Gabre1

Markers, PMID 30735127 (2):
Lhx1 Lhx5

Markers, PMID 30735127 (2):
Atoh1, Barhl1

Markers, PMID 30872278 (11):
Pou4f1 Irx2 Islr2 Necab2 Tac1 Nefm Lmo3 Ebf3 Cntn2 Irx3 Irx1

Markers, PMID 30872278 (2):
Gap43, Stmn2

Markers, PMID 30872278 (1):
- Hs6st2 (heparan sulfate 6-O-sulfotransferase 2)

Markers, PMID 30872278 (6):
Dlx5, Gad1, Gad2, Arx, Dlx1, Dlx2

Markers, PMID 30872278 (3):
- Gata3 (GATA binding protein 3)
- Npy (neuropeptide Y)
- Sox14 (SRY (sex determining region Y)-box 14)

Markers, PMID 30982771 (1):
Dlx1

Markers, PMID 30982771 (1):
Neurod1

Markers, PMID 31043743 (1):
Pax2

Markers, PMID 31043743 (1):
Pax2

Markers, PMID 31043743 (2):
- Lhx2 (LIM homeobox protein 2)
- Lhx9 (LIM homeobox protein 9)

Markers, PMID 31043743 (2):
Lhx2 Lhx9

Markers, PMID 31086315 (2):
- Ret (ret proto-oncogene)
- Ntrk1 (neurotrophic tyrosine kinase, receptor, type 1)

Markers, PMID 31768071 (2):
Dlx1 Dlx2

Markers, PMID 32523990 (2):
Map2 Tuj1

Markers, PMID 31086315 (2):
- Map2 (microtubule-associated protein 2)
- Tubb3 (tubulin, beta 3 class III)

Markers, PMID 31178122 (1):
Adora2a

Markers, PMID 31178122 (1):
- Drd1 (dopamine receptor D1)

Markers, PMID 31178122 (3):
Cacng5, Otof, Tshz1

Markers, PMID 31341285 (1):
Pax6

Markers, PMID 31447324 (2):
- Snap25 (synaptosomal-associated protein 25)
- Syt1 (synaptotagmin I)

Markers, PMID 31474569 (3):
- Hoxa2 (homeobox A2)
- Hoxb2 (homeobox B2)
- Mroh2a (maestro heat-like repeat family member 2A)

Markers, PMID 31551601 (1):
- Sox11 (SRY (sex determining region Y)-box 11)

Markers, PMID 31659342 (1):
- Npy (neuropeptide Y)

Markers, PMID 31695190 (3):
Gad1, Snap25, Neurod6

Markers, PMID 31695190 (3):
Gad1, Neurod6, Snap25

Markers, PMID 31768071 (3):
- Bhlhe22 (basic helix-loop-helix family, member e22)
- Tbr1 (T-box brain transcription factor 1)
- Slc17a6 (solute carrier family 17 (sodium-dependent inorganic phosphate cotransporter), member 6)

Markers, PMID 31768071 (3):
- Dlx1 (distal-less homeobox 1)
- Lhx6 (LIM homeobox protein 6)
- Dlx2 (distal-less homeobox 2)

Markers, PMID 31768071 (3):
Dlx6, Gad2, Dlx5

Markers, PMID 31768071 (4):
Atoh1, Barhl1, Olig3, Pcsk9

Markers, PMID 31768071 (2):
- Foxp1 (forkhead box P1)
- Gpr88 (G-protein coupled receptor 88)

Markers, PMID 31768071 (1):
- Gbx2 (gastrulation brain homeobox 2)

Markers, PMID 31780669 (1):
Tbr1

Markers, PMID 31780669 (1):
- Gad1 (glutamate decarboxylase 1)

Markers, PMID 31932797 (4):
- Col5a1 (collagen, type V, alpha 1)
- Satb2 (special AT-rich sequence binding protein 2)
- Sdk2 (sidekick cell adhesion molecule 2)
- Slc17a7 (solute carrier family 17 (sodium-dependent inorganic phosphate cotransporter), member 7)

Markers, PMID 31932797 (6):
- Sst (somatostatin)
- Penk (preproenkephalin)
- Npy (neuropeptide Y)
- Tac1 (tachykinin 1)
- Gad2 (glutamic acid decarboxylase 2)
- Gad1 (glutamate decarboxylase 1)

Markers, PMID 30872278 (2):
Ptn Id3

Markers, PMID 31043743 (1):
Nes

Markers, PMID 31043743 (1):
- Nes (nestin)

Markers, PMID 31551601 (2):
- Gja1 (gap junction protein, alpha 1)
- Thbs4 (thrombospondin 4)

Markers, PMID 32294450 (2):
- Nestin
- Olig2 (oligodendrocyte transcription factor 2)

Markers, PMID 32783944 (4):
- Nestin
- Prom1 (prominin 1)
- Thbs4 (thrombospondin 4)
- Vimentin

Markers, PMID 30728355 (5):
App, Dync1h1, Ret, Scn11a, Trpv2

Markers, PMID 30728355 (5):
Prph, Synpr, Nrn1, Bex3, Sncg

Markers, PMID 30728335 (5):
- Auts2 (autism susceptibility candidate 2)
- Camk2a (calcium/calmodulin-dependent protein kinase II alpha)
- Dcx (doublecortin)
- Fus (fused in sarcoma)
- Nyap1 (neuronal tyrosine-phosphorylated phosphoinositide 3-kinase adaptor 1)

Markers, PMID 30728355 (5):
- Camk2a (calcium/calmodulin-dependent protein kinase II alpha)
- Dcx (doublecortin)
- Fus (fused in sarcoma)
- Auts2 (autism susceptibility candidate 2)
- Nyap1 (neuronal tyrosine-phosphorylated phosphoinositide 3-kinase adaptor 1)

Markers, PMID 30872278 (2):
- Gadd45g (growth arrest and DNA-damage-inducible 45 gamma)
- Hes6 (hairy and enhancer of split 6)

Markers, PMID 31315047 (2):
- Homer2 (homer scaffolding protein 2)
- Tubb3 (tubulin, beta 3 class III)

Markers, PMID 30728335 (5):
- App (amyloid beta precursor protein)
- Dync1h1 (dynein cytoplasmic 1 heavy chain 1)
- Ret (ret proto-oncogene)
- Scn11a (sodium channel, voltage-gated, type XI, alpha)
- Trpv2 (transient receptor potential cation channel, subfamily V, member 2)

Markers, PMID 30728335 (5):
Bex3, Nrn1, Prph, Sncg, Synpr

Markers, PMID 32221280 (2):
Sox11 Stmn2

Markers, PMID 29513653 (1):
Dlx1

Markers, PMID 29746837 (5):
Cdk4, Id3, Nes, Rpl32, Sox2

Markers, PMID 31551601 (2):
Sox11, Cdk1

Markers, PMID 32109414 (1):
Slc17a7

Markers, PMID 32109414 (1):
- Gad1 (glutamate decarboxylase 1)

Markers, PMID 32130906 (1):
- NA

Markers, PMID 32130906 (2):
Chat, Npy

Markers, PMID 32130906 (4):
- Drd1 (dopamine receptor D1)
- Drd2 (dopamine receptor D2)
- Ppp1r1b (protein phosphatase 1, regulatory inhibitor subunit 1B)
- Sp9 (trans-acting transcription factor 9)

Markers, PMID 32130906 (3):
- Drd1 (dopamine receptor D1)
- Foxp2 (forkhead box P2)
- Tac1 (tachykinin 1)

Markers, PMID 32130906 (3):
- Penk (preproenkephalin)
- Drd2 (dopamine receptor D2)
- Foxp2 (forkhead box P2)

Markers, PMID 32130906 (2):
Casz1, Foxp2

Markers, PMID 32130906 (2):
Foxp2 Sox4

Markers, PMID 32130906 (4):
- Drd1 (dopamine receptor D1)
- Foxp2 (forkhead box P2)
- Tac1 (tachykinin 1)
- Drd2 (dopamine receptor D2)

Markers, PMID 32130906 (2):
- Foxp2 (forkhead box P2)
- Ppp1r1b (protein phosphatase 1, regulatory inhibitor subunit 1B)

Markers, PMID 32181251 (2):
Dcx Neu4

Markers, PMID 32181251 (2):
- Syt1 (synaptotagmin I)
- Lhx5 (LIM homeobox protein 5)

Markers, PMID 32221280 (2):
Snap25 Syt1

Markers, PMID 32221280 (2):
- Nr2f2 (nuclear receptor subfamily 2, group F, member 2)
- Npy51

Markers, PMID 32259485 (7):
Nefl, Phox2b, Prdm12, Prph, Slc17a6, Tubb3, Uchl1

Markers, PMID 32523990 (1):
- Calca (calcitonin/calcitonin-related polypeptide, alpha)

Markers, PMID 32523990 (3):
- Trpv2 (transient receptor potential cation channel, subfamily V, member 2)
- Ntrk3 (neurotrophic tyrosine kinase, receptor, type 3)
- Pou4f1 (POU domain, class 4, transcription factor 1)

Markers, PMID 30320766 (1):
Ptf1a

Markers, PMID 32615087 (2):
- Gad2 (glutamic acid decarboxylase 2)
- Pvalb (parvalbumin)

Markers, PMID 32615087 (1):
Rbfox3

Markers, PMID 32615087 (1):
- Dcx (doublecortin)

Markers, PMID 32615087 (1):
- Socs2 (suppressor of cytokine signaling 2)

Markers, PMID 32615087 (1):
Satb2

Markers, PMID 32615087 (1):
Sv2b

Markers, PMID 32702314 (1):
- Syp (synaptophysin)

Markers, PMID 30872278 (3):
- Hes5 (hes family bHLH transcription factor 5)
- Lxn (latexin)
- Nrarp (Notch-regulated ankyrin repeat protein)

Markers, PMID 30872278 (3):
- Fst (follistatin)
- Pdlim3 (PDZ and LIM domain 3)
- Helt (helt bHLH transcription factor)

Markers, PMID 32783944 (3):
- Neurod2 (neurogenic differentiation 2)
- Satb2 (special AT-rich sequence binding protein 2)
- Tbr1 (T-box brain transcription factor 1)

Markers, PMID 32955435 (1):
Agrp

Markers, PMID 32955435 (1):
Drds

Markers, PMID 32973039 (5):
- Slc17a7 (solute carrier family 17 (sodium-dependent inorganic phosphate cotransporter), member 7)
- Slc17a6 (solute carrier family 17 (sodium-dependent inorganic phosphate cotransporter), member 6)
- Nrn1 (neuritin 1)
- Neurod1 (neurogenic differentiation 1)
- Neurod2 (neurogenic differentiation 2)

Markers, PMID 32973039 (7):
Dcx, Dlx1, Dlx2, Dlx5, Dlx6, Gad1, Gad2

Markers, PMID 32999463 (2):
Elavl2, Pde10a

Markers, PMID 32999463 (1):
Pde10a

Markers, PMID 33037292 (1):
Prox1

Markers, PMID 33037292 (1):
Wfs1

Markers, PMID 33053343 (1):
Pax7

Markers, PMID 33053343 (3):
Gata3 Gad1 Tal1

Markers, PMID 33053343 (1):
Pitx2

Markers, PMID 33057193 (1):
Ndrg4

Markers, PMID 33086039 (4):
- Cntn3 (contactin 3)
- Gabra1 (gamma-aminobutyric acid type A receptor subunit alpha 1)
- Kcnq2 (potassium voltage-gated channel, subfamily Q, member 2)
- Rbfox3 (RNA binding protein, fox-1 homolog (C. elegans) 3)

Markers, PMID 31341285 (2):
Atoh1 Pax6

Markers, PMID 33420488 (3):
Camk4, Vip, Th
